Gene set: Medication paracetamol 20003 2038460150
Species: Homo sapiens
Database: Enrichr library UK Biobank GWAS v1
Set type: genes mapped to variants associated with a trait
Resource: https://www.ukbiobank.ac.uk/tag/gwas/

Genes (22):
TRIM31, PLEKHM1, ARL17A, RABGAP1L, NDRG1, IER3, TRPM8, LRRC37A2, FHL5, NLGN1, AK4, CDKAL1, HLA-DRB1, MSH5, KANSL1, RERG, STAT6, CRHR1, MMD, MAPT, OR2B2, AVL9
